# Gm13816

Organism: Mus musculus
Source: miEAA, NPInter mature

microRNAs (10):
mmu-miR-15b-5p, mmu-miR-16-5p, mmu-miR-1907, mmu-miR-195a-5p, mmu-miR-322-5p, mmu-miR-370-3p, mmu-miR-497a-5p, mmu-miR-6342, mmu-miR-6353, mmu-miR-6419
